Organism: Homo sapiens
Source: MSigDB 2026.2.Hs, Human Phenotype Ontology

Members (9):
- BMPR1B (bone morphogenetic protein receptor type 1B)
- TFAP2B (transcription factor AP-2 beta)
- PCNT (pericentrin)
- NOG (noggin)
- UBAP2L (ubiquitin associated protein 2 like)
- TOP2B (DNA topoisomerase II beta)
- SF3B4 (splicing factor 3b subunit 4)
- GDF5 (growth differentiation factor 5)
- IHH (Indian hedgehog signaling molecule)

Gene list: HP_DISTAL_SYMPHALANGISM
Distal symphalangism
Exact source: HP:0100263
